Organism: Homo sapiens
Source: ChEA3 tissue library, innate immunity
Content: genes co-expressed with the factor in samples of this tissue

Co-expressed genes (300):
FBXO27, CFAP20DC, FDXACB1, OCLN, CTC-329H14.1, DNAJC19P4, CUBNP3, RP11-90P5.1, CELP, RP1-228P16.7, RP11-627K11.3, UBE2V2P2, RAD51AP1P1, TAS2R31, HSPE1P11, RP11-928F19.3, DOCK9, AC018442.1, CARD18, COX5BP8, ERICH5, BNIP3P10, YWHAEP3, CNR2, RP11-32P22.1,
KRT8P26, CTD-2272D18.2, MS4A8, AC007327.6, TAS2R40, RP5-827A12.2, AF121897.4, C6orf141, RP11-613H2.1, RP11-294C11.10, RP11-120I21.3, ZNF652P1, CHAT, RP11-169K19.1, RP11-556O9.4, KRT18P40, OR11J5P, RARRES2P10, OR1N2, RP11-810H18.1, ERVV-2, AC125238.3, RP11-98H4.4, LL22NC03-84E4.13, AC006499.3,
RP13-638C3.6, RANP8, RPL12P11, C11orf16, KCNJ18, STX8P1, RP11-813P10.1, TRBV8-2, RPS21P1, RP11-157L3.11, GTF2IP23, ART2P, RPL13P4, PPP1R12BP1, RP11-324J13.3, RP11-57C19.6, RP11-471L13.3, XXBAC-B562F10.11, CYCSP42, TRGJP1, LCTL, CT476828.11, CT476828.22, ZFP82, UBE2V1P1,
RP11-819M15.1, ABHD18, MTCYBP3, LAMTOR5P1, CTB-31N19.2, PPY, HMGN2P11, ZNF676, PDZK1P1, SERINC4, SRP68P2, PTTG2, PCDHGA8, CENPVL1, RP11-141O19.1, BCL2L15, ZNF440, ZNF790, ZNF490, NOS1, SPMAP2, KRT8P44, SLC35D4, ZNF766, RP11-231P20.2,
CTD-2345M20.2, SEC14L6, ZNF788P, RP11-454L9.2, PKD1L2, ZNF527, TMEM213, ZNF14, ACTG1P14, GAGE1, XCR1, AC010886.2, BTF3P13, FSD2, ZNF383, RINL, SLC14A1, STMND1, OR8B2, TRMT10B, NANOG, LHX6, RP5-867C24.1, C2orf81, ZNF850,
ZSCAN9, ITGA2B, WDR93, SIM1, CTD-2244C20.1, RP11-111M22.2, RAET1E, DSG3, GALR1, RP1-149A16.16, SMIM8, PSMD8P1, MTND4LP1, ZNF843, RPL23AP46, FAM221A, ZIM3, LRIG2, LRRC57, MAGEB10, CYP1A2, OR6K1P, ADGRF1, ZNF891, PLPP2,
CA5B, RP11-586D19.1, SLFN12L, GS1-257G1.1, MAP2K1P1, HYDIN2, ZNF765, ZNF829, PRDM5, CFAP221, TCF23, FDPSP7, RIMKLBP2, ZNF101, RP11-79L9.2, DENND2C, WDR31, C4orf36, TMC2, GABPB2, ZNF493, SMG1P6, PATJ, MANSC1, SEPTIN7P2,
CLEC1A, CFAP97D1, PTGES3L, ZNF429, NUTM2HP, CYP4F8, RNFT2, EFCAB3, FBXO48, SLC16A4, ZNF439, NUTM2G, C8orf34, GCSAM, DMAC2L, XPNPEP3, RSU1P2, RASEF, OPRD1, GAPDHP39, TAMM41, LCN15, ZNF665, ZNF774, RP11-307A17.2,
HSD17B2, RP11-124L9.2, MYCBPAP, RP11-454F8.2, RP11-270M14.1, BCAS1, PCDHA9, FBXL18, KLRD1, RP11-624J6.2, ZNF486, CNOT2, RP11-798K23.5, ZNF555, GTF2IP7, SPIRE2, FAM228B, UBE2Q2P1, RP11-458D21.5, ZNF426, TRGV9, ZNF750, KIR3DX1, RP11-583F2.1, SLC36A2,
CTD-2311M21.2, EFCAB11, RP11-77H9.1, DNAJC16, YWHAQP5, AC004158.1, OR10AE1P, SLC1A6, GPALPP1, TMEM105, RASSF6, DNAH2, HYKK, SLC27A5, ZNF763, PFN1P4, RP11-325L12.3, PTCHD1, PTPN3, MTND6P18, KCNA7, CYP3A5, PRND, ASPA, PRR19,
ARL17B, CTD-2026D20.3, RGPD3, CTD-2554C21.2, TRIM73, FLJ42102, BTNL9, PUS7L, CDKL5, GSG1, CLEC3A, WTIP, CFAP69, CA6, POLN, GUCA1B, GPER1, TAF8, IZUMO2, ADGRD2, GRAMD2A, NHLRC1, CA5A, CYP4F3, CCDC27,
NPFFR1, KIAA2012, ZNF321P, GCNT3, SLC38A11, DPY19L2P1, MLANA, SNX19P2, DUX4L27, RHD, ZNF442, RAB3IP, ZNF273, DMBX1, SPINK9, TRGV4, DLEU1, CLEC4M, LETM2, UNC13C, MCF2L2, ZNF701, ELAPOR1, ONECUT3, SMC1B

Transcription factor: ZNF611 (zinc finger protein 611)
